# involution involved in gastrulation with mouth forming second

Organism: Danio rerio
Source: ZFIN single-gene phenotypes, by affected structure or process
Aspect: biological process

The inturning of an epithelial sheet over the basal surface of an outer layer involved in deuterostomic gastrulation.

Genes whose perturbation gives this phenotype (2):
- cldne (claudin e): (delayed) AB + MO2-cldne ZDB-PUB-091221-22; (delayed) AB + MO1-cldne ZDB-PUB-091221-22
- dhx16 (DEAH-box helicase 16): (disrupted) dhx16<t792/t792> ZDB-PUB-110328-1

Identifier: GO:0055110
Parent terms: is a embryonic morphogenesis; is a morphogenesis of an epithelial fold; part of gastrulation with mouth forming second
